Gene set: hsa-miR-658
Species: Homo sapiens
Database: Harmonizome dataset TargetScan Predicted Conserved microRNA Targets
Description: microRNA 658. microRNAs (miRNAs) are short (20-24 nt) non-coding RNAs that are involved in post-transcriptional regulation of gene expression in multicellular organisms by affecting both the stability and translation of mRNAs. miRNAs are transcribed by RNA polymerase II as part of capped and polyadenylated primary transcripts (pri-miRNAs) that can be either protein-coding or non-coding. The primary transcript is cleaved by the Drosha ribonuclease III enzyme to produce an approximately 70-nt stem-loop precursor miRNA (pre-miRNA), which is further cleaved by the cytoplasmic Dicer ribonuclease to generate the mature miRNA and antisense miRNA star (miRNA*) products. The mature miRNA is incorporated into a RNA-induced silencing complex (RISC), which recognizes target mRNAs through imperfect base pairing with the miRNA and most commonly results in translational inhibition or destabilization of the target mRNA. The RefSeq represents the predicted microRNA stem-loop. [provided by RefSeq, Sep 2009] (NCBI Entrez Gene Database, 724028)
Link: http://www.targetscan.org/cgi-bin/targetscan/vert_70/targetscan.cgi?mirg=hsa-miR-658
Set type: microRNA
Association: target gene-microRNA associations predicted using conserved miRNA seed sequences
Measurement: association by computational motif search

Genes (15):
YPEL4, CABP1, PPP1R16B, SORT1, NRGN, SEMA6C, DGKD, LRFN1, DPYSL5, BRD2, CAMTA2, MARK2, ZBTB7B, CCDC9B, PLEKHM3
